# MAP3K12

Organism: Homo sapiens
Source: miEAA, miRTarBase mature

microRNAs (12):
hsa-miR-1277-5p hsa-miR-130a-3p hsa-miR-17-5p hsa-miR-190a-3p hsa-miR-20a-5p hsa-miR-26b-5p hsa-miR-32-3p hsa-miR-3924 hsa-miR-410-3p hsa-miR-5011-5p hsa-miR-6083 hsa-miR-6722-5p
